Organism: Homo sapiens
Source: miEAA, miRTarBase mature

microRNAs (57):
hsa-miR-520d-3p hsa-miR-320a-3p hsa-miR-548x-3p hsa-miR-548d-3p hsa-miR-200c-3p hsa-miR-373-5p hsa-miR-19a-3p hsa-miR-302c-3p hsa-miR-616-5p hsa-miR-19b-3p hsa-miR-548ah-3p hsa-miR-513c-5p hsa-miR-548z hsa-let-7e-5p hsa-miR-571 hsa-miR-302e hsa-miR-141-5p hsa-miR-548aq-3p hsa-miR-548am-3p hsa-miR-548h-3p hsa-miR-548ac hsa-miR-4426 hsa-miR-6505-5p hsa-miR-520b-3p hsa-miR-155-5p
hsa-miR-3681-3p hsa-miR-372-5p hsa-miR-520a-3p hsa-miR-101-3p hsa-miR-200b-3p hsa-miR-140-3p hsa-miR-372-3p hsa-miR-520e-3p hsa-miR-138-5p hsa-miR-375-3p hsa-miR-548bb-3p hsa-miR-548ae-3p hsa-miR-3185 hsa-miR-520c-3p hsa-miR-302a-3p hsa-miR-423-3p hsa-miR-373-3p hsa-miR-4662b hsa-miR-30c-5p hsa-miR-4647 hsa-miR-514b-5p hsa-miR-216a-3p hsa-miR-128-3p hsa-miR-548aj-3p hsa-miR-371b-5p
hsa-miR-487b-3p hsa-miR-942-5p hsa-miR-371a-5p hsa-miR-548j-3p hsa-miR-21-5p hsa-miR-302b-3p hsa-miR-302d-3p

microRNA set: SUZ12
